Organism: Caenorhabditis elegans
Source: Alliance of Genome Resources disease annotations
Evidence codes: IEA electronic annotation

Associated genes (2):
- sbp-1 (Processed sterol regulatory element binding protein sbp-1): implicated via orthology, IEA based on SREBF1 (Hsa)
- seip-1 (Seipin): implicated via orthology, IEA based on BSCL2 (Hsa), Bscl2 (Mmu)

Disease: congenital generalized lipodystrophy type 2
A congenital generalized lipodystrophy that has material basis in an autosomal recessive mutation of BSCL2 on chromosome 11q12.3.
Identifier: DOID:0111136
Synonyms: Berardinelli-Seip congenital lipodystrophy type 2; Berardinelli-Seip syndrome; Berardinelli-Seip syndrome type 2; Brunzell syndrome BSCL2-related; CGL2; total lipodystrophy and acromegaloid gigantism
Parent terms: is a congenital generalized lipodystrophy
